ENTPD1 (Homo sapiens): relations recorded in curated interaction databases

ENTPD1 interacts with ANKRD40 (BioGRID) [PMID 33961781]; ANKRD44 (BioGRID) [PMID 33961781]; ANKRD50 (BioGRID) [PMID 33961781]; ANKRD52 (BioGRID) [PMID 33961781]; APC (BioGRID) [PMID 33961781]; ASCC3 (BioGRID) [PMID 33961781]; DYNC2I1 (BioGRID) [PMID 33961781]; HNRNPL (BioGRID) [PMID 28611215]; PACSIN2 (BioGRID) [PMID 33961781]; PDE4DIP (BioGRID) [PMID 33961781]; PEX5 (BioGRID) [PMID 33961781]; PJA1 (BioGRID) [PMID 33961781]; RANBP9 (IntAct/BioGRID/HPRD) [PMID 16478441]; USP34 (BioGRID) [PMID 33961781].
ENTPD1 is in a complex with RANBP1 (CORUM) [PMID 16478441].